Cataract mental retardation hypogonadism
Homo sapiens, Enrichr library Rare Diseases AutoRIF ARCHS4 Predictions

Set type: genes associated with a disease
Resource: https://amp.pharm.mssm.edu/geneshot/

Genes (200):
ACSL6 ADAM11 ADGRB2 AHSP AIFM3 AK5 ANK1 APLP1 AQP8 ARL6IP1 ASPNAT ATP1A3 ATP2B2 ATP2B3 ATP6V0A1 ATP6V1G2 B4GAT1 BRSK1 BSN BTBD8 CA11 CA7 CABP1 CACNG3 CADM3
CALM1 CALM2 CALM3 CALY CAMK2A CAMK2B CAMK2N1 CASKIN1 CCK CDK5R2 CEND1 CHD5 CHN1 CHRM1 CLCN3 CLCN4 CLEC2L CLIP3 CLSTN3 CPLX1 CPLX2 CPNE6 CXADRP3 DIRAS1 DIRAS2
DLG4 DLGAP1 DMTN DNAJC6 DNM1 DNM3 DOCK3 DYNC1I1 ENO2 EPS15 ERMAP FAIM2 FAM163B FBXL16 GABRA1 GABRD GABRG2 GALNT17 GDI1 GNAO1 GRIN1 GUCY1B1 HIGD1A HPCA HPCAL4
IDS IQSEC3 ITFG1 JPH3 KCNA2 KCNC1 KCNC2 KCNH3 KCNJ4 KCNJ9 KCNQ2 KCNS1 KCNT1 KIAA0513 KIF1A KIF3C KIF5A KLF1 LGI3 LIN7C LY6H LYNX1 MAP1A MAPK8IP2 MAPRE3
MORF4L2 MS4A12 MTURN NAP1L2 NAPB NCDN NCS1 NDFIP1 NDRG4 NECAB1 NGEF NPTN NPTXR NRGN NRXN2 NXPE4 OLFM1 OSBP2 PACSIN1 PCNP PDZD4 PHF24 PHYHIP PJA2 PNMA2
PNMA8B PPP2R2C PPP2R5B PPP3R1 PREPL PRKAR1B PRKCE PRKCG PRNP PRRT1 PSD PTPN5 RAB6B RAP1GAP RASGRF1 RIMS3 RNF11 RPH3A RTN3 RUNDC3A SCAMP5 SCN1B SCN2B SCN3B SEPTIN5
SERINC1 SERPINI1 SH3BGRL2 SH3GL2 SLC12A5 SLC17A7 SLC1A2 SLC22A17 SLC26A3 SLC6A1 SLC6A17 SLC6A7 SLC8A2 SLFN14 SNAP25 SNAP91 SNCB SNPH SPTB SPTBN4 STX1A STX1B STXBP1 SULT4A1 SV2B
SYN1 SYN2 SYNGR1 SYNPR SYP SYT1 TMEM130 TMEM151A TMEM151B TMEM59L TOLLIP TPPP TRIM10 TSPAN7 TSPO2 TUBB4A UNC13A VAMP2 VSNL1 WASF3 XK YWHAG YWHAH ZNF365 ZNF571
